Organism: Homo sapiens
Source: Harmonizome dataset GO Cellular Component Annotations 2023
Set type: cellular component
Association: gene-cellular component associations from curated gene annotations
Measurement: association by literature curation

Genes (362):
ABCB11, ABCB6, ABCG4, ABHD17A, ABHD17B, ABHD17C, ABHD6, ACAP2, ADRB2, ANKFY1, ANTXR1, ANTXR2, ANXA1, ANXA2, ANXA6, ANXA8, AP2A1, AP2A2, AP2B1, AP2M1, AP2S1, AP3D1, APH1A, APH1B, APLP2,
APOB, APPL1, ARF6, ARHGAP1, ASB15, ATG16L1, ATG9A, ATG9B, ATP10B, ATP11B, ATP13A2, ATP13A3, ATP13A4, ATP13A5, ATP6AP1, ATP6AP2, ATP6V0A1, ATP6V0A2, ATP6V0A4, ATP6V0B, ATP6V0C, ATP6V0D1, ATP6V0D2, ATP6V0E1, ATP6V0E2,
ATP7A, ATP9A, B2M, BACE1, BAIAP3, BOK, CAV1, CD14, CD207, CD274, CD63, CD8B, CDC50A, CFTR, CHMP1B, CHMP6, CLCN3, CLCN4, CLCN5, CLCN6, CLEC16A, CLIP3, CLN3, CLTA, CLTC,
CMTM6, CORO1C, CTSD, CYB561A3, DAGLA, DCSTAMP, DKK1, DNAJC13, DOP1B, ECE1, EGFR, EHD1, EHD2, EHD3, EHD4, ENTREP1, EPHA4, EPHB1, ERBB2, F3, FCGR1A, FCGR1BP, FIG4, FLT3, FZD5,
FZD7, GGA1, GGA2, GGA3, GOSR2, GRIA1, HFE, HLA-A, HLA-B, HLA-C, HLA-DMA, HLA-DMB, HLA-DRA, HLA-DRB1, HLA-DRB3, HLA-DRB4, HLA-DRB5, HLA-E, HLA-F, HLA-G, IFITM2, IFITM3, IGF2R, INSR, IRAK1,
IRAK2, IRAK4, IRF7, ITGB1, KCNH1, KIF13A, KIR2DL4, KREMEN2, LAMP1, LAMP2, LAMP5, LAMTOR1, LAMTOR2, LAMTOR3, LAMTOR4, LAMTOR5, LAPTM4A, LAPTM4B, LDLR, LDLRAD4, LLGL1, LRP6, LY96, LZTR1, MAP3K7,
MARCHF1, MARCHF8, MCOLN1, MICALL1, MON2, MR1, MRC1, MREG, MTMR4, MVB12A, MVB12B, MYD88, MYO1B, NCF4, NCSTN, NDRG1, NEU3, NSG1, NTRK1, OCA2, OCRL, OPTN, OR51E2, OSBPL6, PACSIN2,
PCSK9, PDIA3, PI4K2A, PI4K2B, PIKFYVE, PIP4P1, PIP4P2, PIP5K1C, PLA2G4E, PLD3, PLEKHF1, PLEKHM2, PMEPA1, PSENEN, PXK, RAB11A, RAB11B, RAB11FIP3, RAB11FIP4, RAB12, RAB14, RAB15, RAB17, RAB21, RAB23,
RAB31, RAB35, RAB4A, RAB5A, RAB5B, RAB5C, RAB7A, RAB7B, RAB8A, RAB8B, RABEP1, RABGEF1, RAC1, RAP1A, RAP2A, RAP2B, RAP2C, RBSN, REP15, RET, RFFL, RHOB, RHOBTB1, RHOBTB2, RHOD,
RHOU, RIPK1, RMC1, RNF13, RNF144A, RNF167, RPS27A, RUFY1, SCAMP1, SCAMP2, SCAMP3, SCAMP4, SCAMP5, SCARB2, SLA2, SLC11A1, SLC11A2, SLC15A3, SLC15A4, SLC29A3, SLC30A10, SLC30A4, SLC31A1, SLC31A2, SLC36A2,
SLC39A14, SLC39A4, SLC48A1, SLC9A3, SLC9A5, SLC9A6, SLC9A7, SLC9A9, SNF8, SNX1, SNX10, SNX12, SNX16, SNX17, SNX18, SNX2, SNX20, SNX21, SNX3, SNX4, SNX6, SNX8, SORL1, SORT1, SPAAR,
SPHK1, SPPL2B, STARD3, STARD3NL, STEAP3, SYNDIG1, TAB1, TAB2, TAB3, TASL, TBC1D3F, TBC1D5, TCIRG1, TFRC, TICAM1, TICAM2, TLR3, TLR4, TLR7, TLR8, TLR9, TMBIM1, TMEM108, TMEM163, TMEM165,
TMEM175, TMEM184A, TOM1, TPCN1, TPCN2, TRAF6, TSG101, TYRP1, UBA1, UBA52, UBAP1, UBB, UBXN6, USP50, USP8, VAC14, VAMP3, VAMP7, VAMP8, VPS11, VPS13A, VPS16, VPS18, VPS25, VPS26A,
VPS28, VPS33A, VPS33B, VPS35, VPS36, VPS37A, VPS37B, VPS37C, VPS37D, VPS39, VPS41, VPS45, VPS4A, VPS4B, VTI1A, VTI1B, WASH2P, WASH3P, WASH4P, WASH6P, WASHC1, WASHC2A, WASHC2C, WASHC3, WASHC4,
WASHC5, WDR81, WDR83, WDR91, WIPI1, WLS, WNT3A, ZDHHC11, ZFYVE16, ZFYVE27, ZFYVE28, ZFYVE9

Gene set: endosome membrane
The lipid bilayer surrounding an endosome. (Gene Ontology, GO_0010008)
Link: http://amigo.geneontology.org/amigo/term/GO:0010008
